sensory perception of sour taste (GO:0050915)
Homo sapiens, miEAA, GO Annotations indirect mature

microRNAs (15):
hsa-let-7b-5p, hsa-miR-125b-5p, hsa-miR-186-3p, hsa-miR-335-5p, hsa-miR-4286, hsa-miR-433-3p, hsa-miR-4659a-3p, hsa-miR-4659b-3p, hsa-miR-4778-3p, hsa-miR-5702, hsa-miR-6885-3p, hsa-miR-6887-3p, hsa-miR-7106-3p, hsa-miR-7154-5p, hsa-miR-937-5p
